microRNA set: membrane (GO:0016020)
Species: Rattus norvegicus
Database: miEAA, GO Annotations indirect mature

microRNAs (67):
rno-let-7a-5p, rno-miR-1-3p, rno-miR-103-3p, rno-miR-106b-5p, rno-miR-107-3p, rno-miR-10b-5p, rno-miR-124-3p, rno-miR-125a-3p, rno-miR-125a-5p, rno-miR-128-3p, rno-miR-132-3p, rno-miR-133a-3p, rno-miR-133a-5p, rno-miR-133b-3p, rno-miR-134-5p, rno-miR-138-5p, rno-miR-139-5p, rno-miR-140-3p, rno-miR-141-3p, rno-miR-142-5p, rno-miR-145-5p, rno-miR-146a-5p, rno-miR-150-5p, rno-miR-152-3p, rno-miR-15b-5p,
rno-miR-16-5p, rno-miR-17-5p, rno-miR-181a-5p, rno-miR-195-5p, rno-miR-19b-3p, rno-miR-200a-3p, rno-miR-208a-3p, rno-miR-21-5p, rno-miR-212-3p, rno-miR-214-3p, rno-miR-221-3p, rno-miR-222-3p, rno-miR-223-3p, rno-miR-24-3p, rno-miR-25-3p, rno-miR-290, rno-miR-292-5p, rno-miR-298-5p, rno-miR-29a-3p, rno-miR-29b-3p, rno-miR-29c-3p, rno-miR-30a-5p, rno-miR-30e-5p, rno-miR-320-3p, rno-miR-327,
rno-miR-335, rno-miR-34a-3p, rno-miR-34a-5p, rno-miR-374-5p, rno-miR-378a-3p, rno-miR-378a-5p, rno-miR-450a-5p, rno-miR-455-5p, rno-miR-494-3p, rno-miR-497-5p, rno-miR-652-3p, rno-miR-7a-5p, rno-miR-92a-3p, rno-miR-93-5p, rno-miR-98-5p, rno-miR-9a-3p, rno-miR-9a-5p
